# regulation of olfactory learning (GO:0090328)

Organism: Drosophila melanogaster
Source: FlyEnrichr library GO Biological Process GeneRIF
Set type: genes linked to the term through PubMed papers that mention both

Genes (15):
- Nep2 (Neprilysin 2)
- msk (moleskin)
- Atx2 (Ataxin-2)
- Nmdar1 (NMDA receptor 1)
- Nep1 (Neprilysin 1)
- Nrx-1 (Neurexin 1)
- Fmr1 (Fragile X messenger ribonucleoprotein 1)
- Nrg (Neuroglian)
- N (Notch)
- Drep2 (DNA fragmentation factor-related protein 2)
- mir-980 (mir-980 stem loop)
- trbl (tribbles)
- Nep4 (Neprilysin 4)
- Rbfox1 (RNA-binding Fox protein 1)
- Nep3 (Neprilysin 3)
